Gene list: cognition (GO:0050890)
Species: Caenorhabditis elegans
Database: WormEnrichr library Coexpression Predicted GO Biological Process 2018
Set type: genes predicted for the term from their co-expression with genes already linked to it

Genes (200):
pde-3 unc-41 olrn-1 snt-3 snt-7 gpa-3 che-12 unc-80 unc-13 gpa-2 rbf-1 unc-14 ckr-2 lgc-41 snt-5 lgc-30 acr-12 sng-1 ceh-24 plc-1 flp-18 npr-18 M03C11.1 lgc-58 ida-1
cho-1 nlp-14 glr-3 kin-1 mec-7 ckk-1 ubc-17 eat-4 trp-1 dop-2 flp-1 ser-4 frm-3 jnk-1 flp-7 cccp-1 unc-18 ceh-18 avr-15 trp-2 unc-79 cab-1 egl-36 odr-3 gpa-7
egl-21 unc-10 unc-47 cha-1 dlk-1 irk-1 snt-4 K11H12.9 flp-12 egl-47 cdka-1 unc-64 lgc-38 gcy-15 unc-58 egl-23 dgk-1 kvs-1 glr-1 flp-9 egl-8 avr-14 glr-5 saeg-1 lron-14
qui-1 sta-1 tbc-18 unc-17 daf-5 unc-36 tbc-16 bug-1 snet-1 unc-104 acr-2 clip-1 twk-7 gbb-1 unc-25 unc-43 lgc-56 unc-9 rab-3 marc-5 cal-4 lgc-46 kcc-2 madd-4 syd-1
F21D12.3 grk-2 gpcp-1 sulp-1 acy-2 sbt-1 tax-6 gar-1 sad-1 unc-7 cmk-1 ubc-21 sol-1 pdfr-1 mgl-2 klu-2 twk-43 dop-3 ptl-1 lgc-39 dop-1 tag-180 amt-3 ncx-4 dkf-2
F54C9.7 lite-1 tpa-1 npr-16 twk-29 tyra-2 ccb-1 mec-18 pde-4 gnrr-4 rab-37 unc-103 unc-2 F10E7.9 rga-6 lin-14 kin-2 kcnl-2 mec-1 egl-3 tmc-1 acr-19 nca-2 K09E9.4 snn-1
snt-1 ser-7 cpna-5 cpna-4 lgc-50 unc-31 aat-5 klu-1 dop-5 npr-3 npr-28 unc-16 lgc-57 egl-10 cwp-5 mgl-3 daf-37 trk-1 camt-1 jph-1 aex-3 cat-1 mec-9 pde-1 tom-1
egl-2 mod-1 twk-17 rimb-1 mec-4 odr-10 lgc-37 unc-77 cca-1 tyra-3 npr-27 gpa-14 abts-3 glc-3 gbb-2 ser-2 nlp-1 tbc-8 ser-3 nhr-6 slo-2 gar-2 dyn-1 aex-6 hif-1
